# 3-sulfino-L-alanine: proton, glutamate antiporter activity

Organism: Homo sapiens
Source: Gene Ontology annotations
Aspect: molecular function
Evidence codes: IDA direct assay

Enables the transfer of a solute or solutes from one side of a membrane to the other according to the reaction: 3-sulfino-L-alanine (cysteinesulfinate) (out) + H+(in) + L-glutamate(in) = 3-sulfino-L-alanine(in) + H+(out) + L-glutamate(out).

Genes annotated directly (2):
- SLC25A13 (solute carrier family 25 member 13): enables, IDA (occurs in mitochondrial inner membrane) PMID:11566871
- SLC25A12 (solute carrier family 25 member 12): enables, IDA (occurs in mitochondrial inner membrane) PMID:11566871

Identifier: GO:0000514
Parent terms: is a sulfur amino acid transmembrane transporter activity; is a dicarboxylic acid transmembrane transporter activity; is a proton transmembrane transporter activity; is a neutral L-amino acid transmembrane transporter activity; is a modified amino acid transmembrane transporter activity; is a amino acid:monoatomic cation antiporter activity
